Gene list: KSR1 human kinase ARCHS4 coexpression
Species: Homo sapiens
Database: Enrichr library ARCHS4 Kinases Coexp
Set type: genes whose expression correlates most with the named gene across public RNA-seq samples
Resource: http://amp.pharm.mssm.edu/archs4

Genes (299):
ATXN2L TMEM131L ZFAND3 TRAK1 CTDNEP1 FMNL1 PBX2 ARRB2 RNF44 SLC45A4 SRCAP ATG2A MCL1 NLRC5 ZC3H7B TMEM259 DYSF SMG1P3 TLN1 ATXN1L PLCB2 TMEM94 EHBP1L1 TET3 CD80
WAS NOTCH1 MED25 AHSA2P FAM78A SLC12A6 MKNK2 ABTB1 STRN4 HECTD4 MYO1F SMARCE1P2 SYMPK NLRP1 TRIO WNK1 MBD6 IKZF2 MED15 EML3 MAN2A2 CTDSP1 CIITA IQSEC1 NFKB2
GRK2 NFAM1 DLST SF1 UBR4 STK40 SUN2 USP19 PNPLA6 GAK FOXO4 CALCOCO1 STIM1 PIK3CD SRRM2 SIK3 MLLT6 TMC6 TLE5 ADCY7 RELT SUPT6H PPP6R1 ZZEF1 MYO1G
GTPBP1 DOT1L ZNF316 STAT6 ZBTB7B FAM53B PACS1 SUGP2 ARAP3 ENGASE PRKACA MED12 MINK1 CCDC88B RP11-1212A22.1 TUBGCP6 NADK DCAF15 LENG8 HNRNPUL2 ACIN1 AKAP8L CSK MAP3K3 BAZ2A
SEC14L1 VASP PFKFB4 PIP5K1C RERE GGA3 UNC13D ITPK1 ADGRE5 SMAP2 CTDSP2 ATG16L2 SH3BP5L KLF13 ARHGAP17 SBNO2 CIC TRAPPC10 WASH5P PHF2 RARA MOB3A CYTH1 NCOR2 ARHGAP4
ARHGEF2 SFPQ FBRS PREX1 FBRSL1 SH2B1 XAGE3 TYK2 TFEB NBEAL2 CPSF7 ZXDC ABCA7 KMT2B ITPRIP DNM2 DENND3 THEMIS2 SYNGAP1 ATP11A ABHD17A KDM2A SSH2 RBM38 ADAMTSL4
MPRIP HERC1 ZSWIM8 ARHGAP45 PTK2B TGFB1 CHD3 CSF2RB TBC1D2B TNK2 RXRA POM121 RUNX3 MEF2D TEP1 FZR1 INTS3 DCAF8 ANKRD33B CNOT3 RALGDS ZNF592 SH3BP1 EP300 RSBN1L
AKNA WDFY4 KDM3B ANAPC2 XPO6 GIGYF1 ZNF646 ZNF865 DHX38 YEATS2 CSNK1G2 CAMTA2 DDX17 CMTR1 PPM1F KMT2D SKI ZMIZ2 UPF1 DGKD GNAI2 DOCK8 SETD1B PPP1R18 ADD1
NOP9 INPPL1 BRD1 BCL2 RBM33 ARHGEF1 DGKZ FURIN MICAL1 DNAH1 MAPK8IP3 LRCH4 HDAC7 CLASRP AKAP17A PRMT2IP SIN3B MGRN1 MAN2C1 WASH2P CCDC88C MTMR3 ARHGAP30 WDR26 ATXN7L3
ADAR R3HDM4 WDTC1 STAT5B PPP1R9B SREBF2 FNBP1 ARHGAP27 TAOK2 HLA-B RAPGEF1 RP11-788M5.3 BCL6 USF2 TRAF3 NOD2 UBALD2 AGPAT3 PPP1R12C MYO18A PRRC2A CUL9 MYO9B GAB2 SH3BP2
NUP210 CABIN1 HTT DENND5A SNRNP70 TNFRSF8 HDAC5 CARM1 SBF1 FAM193B MAPKAPK2 OGT REXO1 ZDHHC18 DOCK2 GMIP TSC22D4 CBX7 RASSF2 RP11-958N24.1 CICP14 KHNYN CTC-479C5.12 ADAM8 ZNF710
VSIR RASSF5 GOLGA8A RP11-206L10.2 CREBBP PRR12 KDM5C ARAP1 NEURL4 LDB1 NUDCD2 CHMP2A KDM6B ULK1 CFLAR PKD1P1 PITPNM1 SLC6A6 DENND4B CTD-3214H19.4 PPTC7 PRRC2B KDM4B SEMA4D
